Ascl4
Mus musculus, miEAA, miRTarBase mature

microRNAs (7):
- mmu-miR-207
- mmu-miR-466d-5p
- mmu-miR-466f
- mmu-miR-466i-5p
- mmu-miR-466k
- mmu-miR-466l-5p
- mmu-miR-696
